# CDC53

Organism: Saccharomyces cerevisiae
Source: YeastEnrichr library PPI Hubs BioGRID 2018
Set type: interaction partners of the named gene

Genes (67):
THI21, UCC1, SKP1, CDC14, DAS1, ISW1, RRI1, CLN2, HHT1, UFO1, HHF1, PDC5, ZIP2, DIA2, YDR131C, GRR1, PFU1, CCR4, Cops5, ERG27, PRE1, PDC6, MET30, HHT2, CDC48,
TIR1, CDC4, RPN10, HSP104, CSE4, DHH1, CTF13, POR1, CDC7, HHF2, CLN3, PRB1, RCY1, CLB3, HRT3, CLN1, HRT1, SIC1, DCN1, SAF1, RPC82, RCK2, SPT7, PAC2, CMR1,
UBX5, RRI2, LAG2, BOP2, UBC12, SBP1, LUG1, VAM6, DDI1, SKP2, PTC1, MDM30, GCN5, CDC34, RPN1, RPB3, SGT1
